microRNA set: Ubiquinone and other terpenoid-quinone biosynthesis
Species: Rattus norvegicus
Database: miEAA, KEGG mature

microRNAs (1):
rno-miR-133a-3p
